SOX17 (SRY-box transcription factor 17) (part 1 of 3)
Homo sapiens, GTRD 20.06

Method: at least one ChIP-seq meta-cluster of the factor in the promoter, -1000 to +100 bp from the transcription start site

Bound genes (6040):
A2ML1, AAAS, AACS, AACSP1, AAGAB, AAMDC, AAR2, AARSD1, AATF, ABCA1, ABCA4, ABCC12, ABCE1, ABCF1, ABCF2, ABCF3, ABHD12B, ABI2, ABLIM1, ABRAXAS2, ABTB3, AC002128.2, AC002310.2, AC002310.4, AC002558.2,
AC003087.1, AC003982.1, AC004160.1, AC004233.3, AC004477.2, AC004672.2, AC004771.4, AC004803.1, AC004946.2, AC005014.2, AC005342.1, AC005381.1, AC005523.1, AC005537.1, AC005546.1, AC005618.1, AC005625.1, AC005837.4, AC005863.1, AC006026.3, AC006033.2, AC007036.3, AC007216.2, AC007463.1, AC007493.2,
AC007610.2, AC007663.3, AC007849.1, AC007879.3, AC008406.1, AC008438.2, AC008443.4, AC008572.1, AC008592.2, AC008592.4, AC008676.1, AC008687.3, AC008738.1, AC008738.6, AC008808.1, AC008871.1, AC008897.3, AC008972.1, AC009055.2, AC009088.3, AC009148.1, AC009403.2, AC009446.1, AC009654.1, AC009806.1,
AC009961.1, AC010132.1, AC010280.1, AC010336.1, AC010463.3, AC010528.1, AC010719.1, AC010907.2, AC011369.1, AC011450.1, AC011468.3, AC011468.5, AC012313.9, AC012368.1, AC012409.1, AC012451.1, AC012615.4, AC012615.5, AC013394.1, AC013726.1, AC015813.1, AC015878.2, AC016257.1, AC016405.2, AC017053.1,
AC018953.1, AC019209.1, AC020558.1, AC020656.2, AC020910.5, AC020922.4, AC021979.2, AC022150.2, AC022154.1, AC022306.2, AC022395.1, AC022511.1, AC022706.1, AC022726.2, AC023469.2, AC024132.2, AC024361.1, AC024909.1, AC025162.1, AC025280.1, AC025946.1, AC026202.3, AC026316.2, AC026369.2, AC026471.1,
AC026620.1, AC026688.2, AC026691.1, AC026726.1, AC026785.3, AC026803.2, AC027018.1, AC027288.1, AC027343.1, AC027801.1, AC027801.3, AC034198.2, AC044839.3, AC048341.2, AC051619.8, AC055717.2, AC055811.1, AC064802.1, AC064807.3, AC064836.3, AC068205.2, AC068389.2, AC068675.1, AC068724.1, AC068768.1,
AC068790.6, AC068987.2, AC073115.1, AC073283.2, AC073333.1, AC073476.3, AC073508.3, AC073569.3, AC073655.1, AC073987.1, AC074194.1, AC074257.1, AC078846.1, AC079305.1, AC079305.3, AC079336.1, AC080078.1, AC083799.1, AC084116.1, AC084125.1, AC084706.1, AC084782.1, AC084871.1, AC087190.1, AC087292.1,
AC087612.1, AC087749.2, AC089999.1, AC090193.1, AC090517.2, AC090679.2, AC090692.1, AC091544.7, AC091588.2, AC091820.2, AC091946.1, AC092143.2, AC092279.1, AC092431.1, AC092468.1, AC092634.4, AC092675.1, AC092687.1, AC092720.1, AC092747.1, AC092916.1, AC092944.1, AC093249.2, AC093607.1, AC093620.1,
AC093627.1, AC096540.1, AC097658.2, AC098850.2, AC098934.4, AC099524.1, AC099541.1, AC099550.1, AC100778.3, AC100835.1, AC103681.2, AC103809.1, AC103858.2, AC103876.1, AC104002.3, AC104135.1, AC104461.1, AC104534.1, AC104640.1, AC104662.2, AC104791.1, AC104985.2, AC105271.1, AC106028.2, AC106053.1,
AC106791.2, AC106864.1, AC106875.2, AC107958.3, AC108134.2, AC108134.3, AC108136.1, AC109322.1, AC109464.1, AC110011.1, AC110285.6, AC110769.2, AC110792.3, AC113331.1, AC113398.2, AC114401.1, AC114808.1, AC114810.1, AC115618.1, AC116312.1, AC116348.3, AC117386.2, AC117944.1, AC118553.1, AC119427.1,
AC121320.1, AC121761.2, AC123595.2, AC124067.1, AC124861.1, AC125494.1, AC125603.3, AC127002.2, AC130710.1, AC131094.1, AC131254.2, AC133065.1, AC133550.3, AC134349.1, AC135048.2, AC136628.1, AC137590.2, AC138123.1, AC140481.2, AC144450.1, AC145285.3, AC233992.3, AC239868.3, AC242426.2, AC242426.3,
AC243585.2, AC245014.3, AC245884.1, ACACB, ACAD11, ACADSB, ACAP2, ACAP3, ACCS, ACER2, ACIN1, ACKR3, ACLY, ACO2, ACOT7, ACOT8, ACOX1, ACOX2, ACP2, ACSBG2, ACSF3, ACTA2-AS1, ACTB, ACTC1, ACTG1P25,
ACTL6B, ACTMAP, ACTN1, ACTN2, ACTR3, ACTR3B, ACTR8, ACVR1, ACVR1B, ACVR2B, ADA, ADA2, ADAM17, ADAM28, ADAMTS12, ADAMTS17, ADAMTS18, ADAMTS6, ADAMTS7P3, ADAMTS9, ADAMTSL3, ADAP1, ADAP2, ADAR, ADAT2,
ADAT3, ADGRE1, ADGRF3, ADGRG1, ADGRL2, ADIPOQ-AS1, ADK, ADM, ADM5, ADNP, ADPGK, ADPRS, ADRM1, AF111167.1, AFAP1, AFAP1L1, AFDN, AFF1, AFF3, AFG1L, AFG2B, AFP, AFTPH, AGA, AGAP3,
AGBL1-AS1, AGBL5, AGBL5-AS1, AGK, AGK-DT, AGMO, AGO1, AGR2, AHCYL1, AHNAK, AHSA1, AIDA, AIP, AJ003147.1, AJ009632.2, AJUBA, AK4, AK9, AKAP10, AKAP12, AKAP13, AKAP17A, AKAP19, AKAP2, AKAP3,
AKAP6, AKAP9, AKR1B1, AKR1B10P2, AKR1C3, AKR1C8, AKR1E2, AKT1S1, AKT2, AKTIP, AL020994.1, AL023803.3, AL031665.2, AL031666.3, AL031767.1, AL035425.3, AL035658.1, AL049612.1, AL049874.3, AL050403.2, AL109811.4, AL117332.1, AL117339.4, AL117378.1, AL117378.2,
AL118508.2, AL121790.2, AL121917.2, AL121929.2, AL122125.1, AL135905.1, AL135999.3, AL136501.1, AL136985.2, AL137802.1, AL137856.1, AL138760.1, AL138831.1, AL139099.4, AL139384.2, AL139412.1, AL139807.1, AL157392.5, AL157786.1, AL158069.1, AL158834.2, AL161729.1, AL161937.1, AL162171.1, AL162274.1,
AL162595.2, AL162724.1, AL353708.1, AL353708.3, AL353801.1, AL353803.4, AL354707.1, AL355803.1, AL356108.1, AL357033.3, AL358472.4, AL358933.1, AL359237.1, AL359258.2, AL359551.1, AL359682.1, AL359915.1, AL360268.1, AL360270.3, AL365255.1, AL390037.1, AL390066.1, AL391069.3, AL391421.1, AL391834.1,
AL392046.1, AL441943.1, AL445623.1, AL449266.1, AL450344.3, AL451047.1, AL451105.2, AL451137.2, AL512283.1, AL512598.1, AL512649.2, AL513324.1, AL583722.3, AL590666.1, AL590714.1, AL591742.2, AL592430.2, AL592431.1, AL596094.1, AL596244.1, AL606537.1, AL627171.1, AL683887.1, AL691403.2, AL731533.1,
AL807761.3, AL929472.3, ALAD, ALDH1A2, ALDH3A2, ALDH3B2, ALDH6A1, ALDH7A1, ALDH7A1P1, ALG1, ALG10B, ALG11, ALG12, ALG1L2, ALG3, ALG5, ALG8, ALKAL2, ALKBH3, ALKBH8, ALOXE3, ALPK2, ALPK2-AS1, ALS2, AMACR,
AMOTL1, AMOTL2, AMPD3, AMT, ANAPC1, ANAPC10, ANAPC11, ANAPC13, ANAPC15, ANAPC5, ANAPC7, ANG, ANGEL1, ANGEL2, ANGPT2, ANGPTL6, ANK2, ANK3, ANKDD1B, ANKEF1, ANKH, ANKMY2, ANKRA2, ANKRD1, ANKRD11,
ANKRD13A, ANKRD24, ANKRD36B, ANKRD37, ANKRD40, ANKRD50, ANKRD6, ANKUB1, ANO1, ANO7, ANO8, ANP32E, ANTXR2, ANTXRL, ANXA2, AOAH, AOPEP, AP000347.2, AP000350.6, AP000402.1, AP000769.2, AP000777.1, AP000864.1, AP000892.1, AP001157.1,
AP001267.4, AP001363.2, AP001437.1, AP001596.1, AP001922.3, AP001922.6, AP002428.1, AP002439.1, AP002802.1, AP003064.2, AP003170.3, AP003174.1, AP003174.2, AP003393.1, AP003500.1, AP004609.3, AP005202.1, AP005432.2, AP006219.1, AP1G1, AP1S1, AP2B1, AP2M1, AP2S1, AP3D1,
AP3M2, AP3S1, AP3S2, AP4S1, AP5M1, APBA2, APBB3, APC, APCDD1, API5, APIP, APLF, APLP1, APOA1, APOBEC3B-AS1, APOLD1, APOLTP, AQP1, AQR, ARAP3, ARF1, ARFGEF2, ARFIP1, ARHGAP1, ARHGAP17,
ARHGAP23, ARHGAP26, ARHGAP28, ARHGAP31-AS1, ARHGAP33, ARHGAP4, ARHGAP42, ARHGDIB, ARHGEF1, ARHGEF15, ARHGEF16, ARHGEF28, ARHGEF37, ARHGEF38, ARHGEF4, ARHGEF40, ARHGEF9, ARID1A, ARID1B, ARID2, ARID4A, ARID4B, ARID5B, ARIH1, ARK2N,
ARL14EP, ARL16, ARL4C, ARL5B, ARMC5, ARMH4, ARNT, ARPC2, ARPP21, ARSJ, ASAP3, ASB1, ASB16-AS1, ASH1L, ASH2L, ASIC2, ASL, ASNSP3, ASS1, ASXL1, ATAD3B, ATAT1, ATCAY, ATE1, ATF1,
ATF4, ATF5, ATF7, ATF7-NPFF, ATF7IP, ATG12, ATG14, ATG4B, ATG5, ATG9B, ATL2, ATM, ATP10A-DT, ATP11A, ATP11C, ATP13A1, ATP13A5, ATP1A1, ATP2B4, ATP2C1, ATP5F1A, ATP5MF, ATP5MF-PTCD1, ATP5PB, ATP5PD,
ATP5PF, ATP5PO, ATP6V0C, ATP6V0D2, ATP6V1B1, ATP6V1B2, ATP6V1G2, ATP6V1G2-DDX39B, ATP7B, ATP8B1-AS1, ATP8B2, ATP8B4, ATP8B5P, ATPAF2, ATRX, ATXN10, ATXN2L, ATXN7L2, AUP1, AURKA, AURKAIP1, AUTS2, AXDND1, AZIN1, B3GALT6,
B3GNT5, B4GALT3, B4GALT6, B4GALT7, B4GAT1, B4GAT1-DT, B9D2, BABAM1, BACH2, BAD, BAG3, BAMBI, BANCR, BANF1, BANP, BAX, BAZ1B, BAZ2A, BBC3, BBIP1, BBS1, BBS2, BBS4, BBX, BCAN-AS2,
BCAP29, BCAR3, BCAT1, BCAT2, BCL11A, BCL11B, BCL2L11, BCL2L13, BCL6B, BCL7C, BCL9, BCO2, BCYRN1, BEST3, BFSP1, BFSP2-AS1, BICD1-AS1, BICDL1, BICRAL, BIRC3, BKGD, BLOC1S4, BLOC1S5, BLOC1S5-TXNDC5, BLOC1S6,
BLTP3B, BLTP3B-DT, BMAL2, BMERB1, BMF, BMP4, BMP7, BMS1, BMS1P4, BMS1P4-AGAP5, BNC2, BNIP1, BOP1, BORCS7, BORCS8, BPHL, BPNT2, BPTF, BRCA1, BRD4, BRD7, BRD7P7, BRD8, BRF2, BRI3,
BRINP2, BRIX1, BROX, BRPF3, BSCL2, BSDC1, BSND, BSPRY, BST1, BTBD19, BTBD3, BTBD9, BTC, BTD, BTG1, BTRC, BUB1, BUD23, BZW2, C10orf120, C10orf71, C10orf88, C11orf68, C12orf43, C12orf60,
C14orf119, C14orf39, C14orf93, C17orf75, C18orf15, C18orf32, C19orf25, C19orf44, C19orf47, C19orf53, C19orf85, C1orf105, C1orf159, C1orf167, C1orf174, C1orf21, C1orf50, C1QTNF6, C1R, C20orf141, C20orf96, C21orf58, C22orf39, C2CD2, C2CD2L,
C2CD5, C2orf42, C2orf92, C3orf38, C4orf36, C5AR1, C6orf132, C6orf136, C6orf141, C7orf25, C8orf44, CA9, CAAP1, CAB39L, CABLES1, CABYR, CACHD1, CACNA1D, CACNA2D4, CACNB1, CACNB2, CACNB3, CACNG8, CACYBP, CADM1,
CADPS, CALB1, CALD1, CALHM5, CALM1, CALML4, CALR3, CAMK2D, CAMK4, CAMKK2, CAMKMT, CAMLG, CAMSAP3, CAP2, CAP2P1, CAPN13, CAPN14, CAPN2, CAPN5, CAPN8, CAPRIN1, CAPS2, CAPZA1, CAPZA2, CARD8,
CARS2, CASC11, CASC18, CASC2, CASC3, CASP3, CASP4, CAST, CATIP, CATSPERD, CATSPERG, CATSPERQ, CAVIN3, CBFA2T2, CBFB, CBR3-AS1, CBX2, CBX5, CBY1, CCAR1, CCAR2, CCBE1, CCDC116, CCDC117, CCDC12,
CCDC124, CCDC14, CCDC142, CCDC157, CCDC167, CCDC169, CCDC169-SOHLH2, CCDC171, CCDC174, CCDC175, CCDC183, CCDC186, CCDC192, CCDC25, CCDC33, CCDC33-AS1, CCDC43, CCDC57, CCDC59, CCDC62, CCDC71, CCDC71L, CCDC85C, CCDC86, CCDC88A,
CCDC90B, CCDC92, CCDC97, CCL2, CCM2, CCN2, CCNB1IP1, CCNC, CCND1, CCND3, CCNDBP1, CCNG1, CCNG2, CCNI, CCNJ, CCNK, CCNL1, CCNL2, CCNT2, CCR7, CCSAP, CCT2, CCT3, CCT6B, CCT7,
CCZ1B, CD151, CD164, CD274, CD2BP2, CD33, CD37, CD55, CD58, CD81, CD9, CD96, CDC123, CDC23, CDC37L1, CDC37L1-DT, CDC42, CDC42EP3, CDC42SE1, CDC45, CDCA2, CDCA7, CDCP2, CDH10, CDH13,
CDH2, CDH20, CDH23-AS1, CDH3-AS1, CDH5, CDIN1, CDK12, CDK18, CDK2, CDK2AP1, CDK5R1, CDK5RAP1, CDK5RAP2, CDK6, CDK6-AS1, CDK7, CDKL3, CDKN3, CDO1, CDRT4, CDS1, CDX2, CDYL, CEACAM16, CEACAM16-AS1,
CEACAM19, CEACAM22P, CECR2, CELF1, CELF2, CELF3, CELSR1, CELSR3, CENPK, CENPL, CENPO, CENPP, CENPT, CEP120, CEP135, CEP164, CEP164P1, CEP170, CEP250, CEP350, CEP41, CEP57L1, CEP63, CEP76, CEP85L,
CER1, CERS2, CETN3, CFAP119, CFAP20, CFAP298, CFAP298-TCP10L, CFAP418, CFAP45, CFAP97, CFL1, CFLAR, CFLAR-AS1, CFTR, CGB7, CGGBP1, CGN, CHAC1, CHCHD3, CHCHD5, CHD2, CHD6, CHD8, CHD9, CHD9NB,
CHFR, CHGB, CHIAP2, CHIT1, CHML, CHMP1B, CHMP7, CHN1, CHN2, CHODL, CHRM1-AS1, CHRNB2, CHSY1, CHTF8, CHTOP, CIAO2A, CIAPIN1, CILK1, CIMIP6, CIPC, CIT, CITED4, CLCC1, CLCN6, CLCNKA,
CLDN14-AS1, CLDN5, CLEC16A, CLEC4D, CLEC9A, CLIC5, CLIC6, CLIP4, CLK1, CLK3, CLK4, CLMAT3, CLN3, CLN6, CLP1, CLPB, CLPP, CLPTM1, CLPTM1L, CLSTN1, CLTA, CLTC, CMC2, CMC4, CMPK1,
CMTR2, CNBD2, CNDP2, CNGA3, CNGA4, CNGB1, CNIH1, CNKSR3, CNN3, CNOT10, CNOT2, CNOT3, CNOT4, CNOT6, CNOT7, CNOT9, CNP, CNPY4, CNR1, CNR2, CNTD1, CNTN4, COA3, COA7, COA8,
COG1, COG4, COG8, COL13A1, COL14A1, COL16A1, COL1A2, COL22A1, COL5A1, COL9A2, COL9A3, COLGALT1, COMMD2, COMMD9, COMT, COPA, COPB2-DT, COPS2, COPS4, COPS5, COPS6, COPS7B, COPS8, COPZ1, COQ3,
COQ4, COQ5, COQ8B, COQ9, CORO1C, CORO2A, COX10, COX10-DT, COX16, COX20, COX6B2, COX6CP7, COX7B, COX8A, COXFA4L3, CP, CPEB4, CPLX1, CPNE1, CPNE4, CPNE8, CPS1, CPSF1, CPSF3, CPSF4L,
CPSF7, CRACDL, CRACR2B, CRADD, CRAT, CRB1, CRBN, CREB3, CREB3L1, CREB5, CREBBP, CREBL2, CRELD2, CREM, CRIP2, CRIPTO, CRISPLD2, CRK, CRKL, CRLF2, CRPPA, CRYBA1, CRYBA2, CRYGEP, CRYGN,
CRYZ, CRYZL1, CSAD, CSDE1, CSNK1A1, CSNK1D, CSNK1G2, CSPG4BP, CSPP1, CSRNP2, CSRP2, CST13P, CSTF1, CSTF2T, CSTF3, CSTF3-DT, CSTPP1, CTB-30L5.1, CTBP1-AS, CTBP2, CTCF, CTDNEP1, CTDSPL, CTF1, CTH,
CTNNA1, CTNNA1-AS1, CTNNA2, CTNNB1, CTNNBL1, CTNND2, CTRL, CTSB, CTSV, CTTNBP2NL, CUEDC1, CUEDC2, CUL2, CUL4A, CWC22, CWC27, CXADR, CXCR4, CXorf65, CXXC1, CXXC4, CYB561, CYB5D2, CYB5R2, CYB5R3,
CYB5R5, CYC1, CYGB, CYLD, CYP1B1-AS1, CYP2E1, CYP2R1, CYP3A7, CYP3A7-CYP3A51P, CYP46A1, CYP4B1, CYP4Z1, CYTH1, CYTH2, CYYR1-AS1, DAAM1, DAAM2-AS1, DAB2IP, DACT3, DACT3-AS1, DAGLB, DAOA, DARS1, DARS2, DAXX,
DAZAP1, DBP, DCAF15, DCAF6, DCAF8, DCAKD, DCDC1, DCLK1, DCLRE1C, DCP1A, DCP1B, DCTD, DCTN1, DCTN4, DCTN5, DCX, DDAH2, DDB1, DDC-AS1, DDIAS, DDIT4L, DDX1, DDX11, DDX11-AS1, DDX17,
DDX24, DDX39A, DDX39B, DDX39B-AS1, DDX3X, DDX46, DDX47, DDX5, DDX54, DDX55, DDX59-AS1, DDX6, DEAF1, DEDD, DEF8, DEFB109F, DEGS1, DELE1, DELEC1, DENND1A, DENND2A, DENND2B, DENND4A, DENND4C, DENND5A,
DENR, DEPDC1-AS2, DEPTOR, DERA, DESI2, DGCR6L, DGCR8, DGKA, DGKD, DGLUCY, DHPS, DHRS3, DHRS7B, DHX15, DHX32, DHX33, DHX35, DHX38, DHX58, DHX8, DIABLO, DIAPH1, DIAPH1-AS1, DICER1-AS1, DIDO1,
DIMT1, DIO1, DIP2B, DISC1, DISP3, DIXDC1, DKK1, DKKL1, DLC1, DLEC1, DLEU2, DLG2, DLG3, DLG3-AS1, DLST, DLX1, DMAC2, DMAP1, DMD, DMTN, DMXL1, DNAAF5, DNAAF8, DNAI1, DNAJA1,
DNAJA2, DNAJB12, DNAJB4, DNAJC13, DNAJC2, DNAJC22, DNAJC24, DNAJC25, DNAJC25-GNG10, DNAJC30, DNAJC6, DNAJC8, DNASE1, DNLZ, DNM2, DNMBP, DNMBP-AS1, DNMT3A, DNMT3L, DOCK4, DOCK7, DOCK7-DT, DOCK8, DOK4, DOLK,
DOT1L, DPAGT1, DPP4, DPP9, DPPA2, DPPA4, DPY19L4, DPYD, DPYSL2, DPYSL3, DRAP1, DRC4, DRC9, DRD4, DRG1P2, DRG2, DROSHA, DSE, DST, DSTN, DSTYK, DTD1, DTD1-AS1, DTD2, DTHD1,
DTL, DTNB, DTWD1, DTX1, DTYMK, DUS1L, DUSP1, DUSP12, DUSP23, DUSP29, DUSP4, DUSP6, DUSP7, DUTP3, DVL2, DYNC1I2, DYNC1LI1, DYNC2I2, DYNLL2, DYNLL2-DT, DYNLT4, DYRK1A, DYRK1B, DYSF, DZANK1,
DZIP1L, E2F1, E2F5, E2F7, EARS2, EBAG9, EBF1, EBF2, EBF4, ECD, ECE1, ECE2, ECH1, ECHDC2, ECM1, ECSIT, EDC4, EDEM2, EDEM3, EDIL3, EDIL3-DT, EDN1, EDRF1, EDRF1-DT, EEA1,
EEF1A1, EEF1A1P25, EEF1A1P4, EEF1B2, EEF1DP6, EEF1G, EEFSEC, EFCAB14, EFCAB7, EFHB, EFHC1, EFTUD2, EGFLAM-AS1, EGLN1, EGLN3, EGR3, EHBP1, EHBP1-AS1, EHD3, EHMT1, EIF1AD, EIF1AX, EIF1B, EIF2A, EIF2AK3,
EIF2D, EIF3A, EIF3E, EIF3F, EIF3G, EIF3J, EIF3K, EIF4A1, EIF4B, EIF4E2, EIF4E3, EIF4G2, EIF4G3, EIF5A, ELAC2, ELAPOR2, ELAVL2, ELAVL4, ELAVL4-AS1, ELF1, ELMO1, ELMO1-AS1, ELMO2, ELN, ELOB,
ELP2, ELP3, ELP5, EMC4, EMC6, EMC7, EME2, EMG1, EMG1-1, EML1, EML2, EML3, EML6, EMSY, EMSY-DT, ENC1, ENGASE, ENOPH1, ENOSF1, ENPP3, ENPP6, ENSA, ENSG00000004866, ENSG00000064489, ENSG00000100101,
ENSG00000105889, ENSG00000111780, ENSG00000116957, ENSG00000120341, ENSG00000124224, ENSG00000125385, ENSG00000130703, ENSG00000133808, ENSG00000133961, ENSG00000144455, ENSG00000145979, ENSG00000146521, ENSG00000151067, ENSG00000156273, ENSG00000158747, ENSG00000159216, ENSG00000166272, ENSG00000167807, ENSG00000169075, ENSG00000169084, ENSG00000170919, ENSG00000176124, ENSG00000176654, ENSG00000177337, ENSG00000179038,
ENSG00000182621, ENSG00000184220, ENSG00000186448, ENSG00000186854, ENSG00000188086, ENSG00000188185, ENSG00000188280, ENSG00000188365, ENSG00000196605, ENSG00000196741, ENSG00000197099, ENSG00000197912, ENSG00000197943, ENSG00000202360, ENSG00000203546, ENSG00000204055, ENSG00000204060, ENSG00000204528, ENSG00000204529, ENSG00000204709, ENSG00000205105, ENSG00000205822, ENSG00000206120, ENSG00000211643, ENSG00000212127,
ENSG00000213045, ENSG00000213189, ENSG00000213228, ENSG00000213297, ENSG00000213574, ENSG00000213877, ENSG00000213885, ENSG00000213904, ENSG00000213997, ENSG00000214369, ENSG00000214826, ENSG00000214900, ENSG00000215023, ENSG00000215154, ENSG00000215237, ENSG00000215483, ENSG00000215878, ENSG00000218596, ENSG00000219375, ENSG00000219702, ENSG00000219926, ENSG00000220412, ENSG00000220960, ENSG00000222974, ENSG00000223396,
ENSG00000223586, ENSG00000223628, ENSG00000223797, ENSG00000223815, ENSG00000224043, ENSG00000224079, ENSG00000224086, ENSG00000224093, ENSG00000224157, ENSG00000224167, ENSG00000224490, ENSG00000224505, ENSG00000225069, ENSG00000225385, ENSG00000225507, ENSG00000225511, ENSG00000225582, ENSG00000225746, ENSG00000225931, ENSG00000225940, ENSG00000226096, ENSG00000226314, ENSG00000226352, ENSG00000226394, ENSG00000226580,
ENSG00000226753, ENSG00000226819, ENSG00000226843, ENSG00000226864, ENSG00000226912, ENSG00000226965, ENSG00000227036, ENSG00000227110, ENSG00000227175, ENSG00000227486, ENSG00000227590, ENSG00000227671, ENSG00000227702, ENSG00000227910, ENSG00000227946, ENSG00000228056, ENSG00000228175, ENSG00000228201, ENSG00000228262, ENSG00000228274, ENSG00000228288, ENSG00000228293, ENSG00000228350, ENSG00000228437, ENSG00000228438,
ENSG00000228624, ENSG00000228737, ENSG00000228782, ENSG00000228801, ENSG00000228917, ENSG00000228918, ENSG00000228943, ENSG00000229067, ENSG00000229282, ENSG00000229385, ENSG00000229520, ENSG00000229539, ENSG00000229595, ENSG00000229666, ENSG00000229751, ENSG00000229766, ENSG00000229816, ENSG00000229989, ENSG00000230021, ENSG00000230046, ENSG00000230067, ENSG00000230138, ENSG00000230140, ENSG00000230290, ENSG00000230385,
ENSG00000230438, ENSG00000230457, ENSG00000230530, ENSG00000230690, ENSG00000230788, ENSG00000230833, ENSG00000231113, ENSG00000231160, ENSG00000231188, ENSG00000231369, ENSG00000231414, ENSG00000231441, ENSG00000231622, ENSG00000231703, ENSG00000231711, ENSG00000231841, ENSG00000231967, ENSG00000232022, ENSG00000232065, ENSG00000232104, ENSG00000232218, ENSG00000232240, ENSG00000232298, ENSG00000232342, ENSG00000232663,
ENSG00000232807, ENSG00000232951, ENSG00000233190, ENSG00000233366, ENSG00000233492, ENSG00000233509, ENSG00000233609, ENSG00000233723, ENSG00000233797, ENSG00000233825, ENSG00000233877, ENSG00000233891, ENSG00000233937, ENSG00000234001, ENSG00000234076, ENSG00000234091, ENSG00000234207, ENSG00000234282, ENSG00000234283, ENSG00000234690, ENSG00000234967, ENSG00000235009, ENSG00000235166, ENSG00000235182, ENSG00000235354,
ENSG00000235363, ENSG00000235382, ENSG00000235420, ENSG00000235494, ENSG00000235532, ENSG00000235790, ENSG00000235848, ENSG00000235911, ENSG00000235945, ENSG00000235994, ENSG00000235997, ENSG00000236008, ENSG00000236053, ENSG00000236208, ENSG00000236258, ENSG00000236477, ENSG00000236480, ENSG00000236617, ENSG00000236690, ENSG00000236751, ENSG00000236773, ENSG00000236888, ENSG00000236936, ENSG00000237021, ENSG00000237139,
ENSG00000237166, ENSG00000237528, ENSG00000237609, ENSG00000237612, ENSG00000237620, ENSG00000237887, ENSG00000237938, ENSG00000237945, ENSG00000237980, ENSG00000238042, ENSG00000238250, ENSG00000239293, ENSG00000239332, ENSG00000239432, ENSG00000239523, ENSG00000239659, ENSG00000240454, ENSG00000240535, ENSG00000240793, ENSG00000240875, ENSG00000240935, ENSG00000240992, ENSG00000241146, ENSG00000241202, ENSG00000241573,
ENSG00000241690, ENSG00000241754, ENSG00000242136, ENSG00000242154, ENSG00000242162, ENSG00000242529, ENSG00000242531, ENSG00000242588, ENSG00000242816, ENSG00000243024, ENSG00000243193, ENSG00000243368, ENSG00000243440, ENSG00000243495, ENSG00000243498, ENSG00000243538, ENSG00000243680, ENSG00000244301, ENSG00000244619, ENSG00000244649, ENSG00000244676, ENSG00000244879, ENSG00000245112, ENSG00000245526, ENSG00000245552,
ENSG00000245904, ENSG00000246250, ENSG00000246627, ENSG00000246982, ENSG00000247199, ENSG00000247699, ENSG00000248222, ENSG00000248293, ENSG00000248337, ENSG00000248351, ENSG00000248515, ENSG00000248538, ENSG00000248539, ENSG00000248740, ENSG00000248925, ENSG00000249152, ENSG00000249175, ENSG00000249237, ENSG00000249333, ENSG00000249378, ENSG00000249460, ENSG00000249485, ENSG00000249494, ENSG00000249519, ENSG00000249738
